# ribonucleic

Organism: Homo sapiens
Source: Harmonizome dataset GeneRIF Biological Term Annotations
Set type: biological term
Association: gene-biological term associations from literature-supported statements describing functions of genes
Measurement: association by literature curation

Genes (24):
- TNFSF11 (TNF superfamily member 11)
- CLTC (clathrin heavy chain)
- PPARG (peroxisome proliferator activated receptor gamma)
- SOD2 (superoxide dismutase 2)
- VEGFA (vascular endothelial growth factor A)
- CLTCL1 (clathrin heavy chain like 1)
- CFTR (CF transmembrane conductance regulator)
- CHGB (chromogranin B)
- TNC (tenascin C)
- NTNG1 (netrin G1)
- PPARA (peroxisome proliferator activated receptor alpha)
- RBM20 (RNA binding motif protein 20)
- PTGS2 (prostaglandin-endoperoxide synthase 2)
- DICER1 (dicer 1, ribonuclease III)
- LMNB1 (lamin B1)
- ABCC8 (ATP binding cassette subfamily C member 8)
- NEWENTRY
- MMP1 (matrix metallopeptidase 1)
- MMP10 (matrix metallopeptidase 10)
- CRP (C-reactive protein)
- MUC16 (mucin 16, cell surface associated)
- GRIN2A (glutamate ionotropic receptor NMDA type subunit 2A)
- HBB (hemoglobin subunit beta)
- MUC1 (mucin 1, cell surface associated)
